Organism: Homo sapiens
Source: Harmonizome dataset COMPARTMENTS Text-mining Protein Localization Evidence Scores
Set type: cellular component
Association: protein-cellular component associations from automated text-mining of biomedical literature
Measurement: association by text-mining

Genes (72):
SMR3B, TSPO, LGMN, WNT10A, CCNK, CLEC17A, KDELR1, GYS2, GPHA2, ENGASE, ALB, ZYX, P4HB, GYS1, SEC14L2, PDHX, SLC10A3, SUGP1, CTSF, NSL1, HEXD, CBR3, RNASEH2A, PRDX6, STAG2,
SMC1A, SMC1B, MGAM, TTPA, LMAN1, CAT, GLA, EEF1A1P6, PEX16, NLRX1, SQSTM1, SERPINA4, ALDOC, CFI, ALDOB, P4HTM, MDH2, GPC1, MDH1, GLUD1, ACP3, PCSK7, CDSN, ALDOA, TXN,
ACSS2, EEF1A1, TNFRSF14, HAO1, HAO2, DERL1, GZMM, CST4, RFX1, SCN10A, FTL, FTH1, CD79A, MTM1, IL10, GABARAP, IL7, SYCP3, SP6, SMC3, RAD21, LAP3

Set: protein body
A membrane-bounded plant organelle found in the developing endosperm, contains storage proteins. (Gene Ontology, GO_0042735)
